TG(18:1(9Z)/20:5(5Z,8Z,11Z,14Z,17Z)/24:1(15Z))
Homo sapiens, Harmonizome dataset HMDB Metabolites of Enzymes

Link: http://www.hmdb.ca/metabolites/HMDB50225
Set type: metabolite
Association: protein-metabolite associations by manual literature curation
Measurement: association by literature curation

Genes (34):
- LIPG (lipase G, endothelial type)
- MOGAT3 (monoacylglycerol O-acyltransferase 3)
- APOB (apolipoprotein B)
- DGAT2 (diacylglycerol O-acyltransferase 2)
- APOA5 (apolipoprotein A5)
- LIPC (lipase C, hepatic type)
- PLB1 (phospholipase B1)
- PNLIPRP2 (pancreatic lipase related protein 2 (gene/pseudogene))
- APOA1 (apolipoprotein A1)
- P4HB (prolyl 4-hydroxylase subunit beta)
- LPL (lipoprotein lipase)
- APOC3 (apolipoprotein C3)
- CPT2 (carnitine palmitoyltransferase 2)
- MOGAT1 (monoacylglycerol O-acyltransferase 1)
- PNLIP (pancreatic lipase)
- LIPF (lipase F, gastric type)
- LIPA (lipase A, lysosomal acid type)
- PNPLA4 (patatin like domain 4, phospholipase and triacylglycerol lipase)
- CEL (carboxyl ester lipase)
- CPT1B (carnitine palmitoyltransferase 1B)
- PNLIPRP1 (pancreatic lipase related protein 1)
- CES1 (carboxylesterase 1)
- CETP (cholesteryl ester transfer protein)
- MTTP (microsomal triglyceride transfer protein)
- MOGAT2 (monoacylglycerol O-acyltransferase 2)
- CPT1A (carnitine palmitoyltransferase 1A)
- SLC27A1 (solute carrier family 27 member 1)
- DGAT1 (diacylglycerol O-acyltransferase 1)
- APOA4 (apolipoprotein A4)
- PNPLA3 (patatin like domain 3, 1-acylglycerol-3-phosphate O-acyltransferase)
- MGLL (monoglyceride lipase)
- CD36 (CD36 molecule (CD36 blood group))
- APOE (apolipoprotein E)
- LIPE (lipase E, hormone sensitive type)
